LETMD1 (Homo sapiens): relations recorded in curated interaction databases

LETMD1 interacts with ACKR2 (BioGRID) [PMID 33961781]; APOC1 (IntAct/BioGRID) [PMID 32296183]; APOC2 (BioGRID) [PMID 32296183]; APOC4 (IntAct/BioGRID) [PMID 32296183]; APP (BioGRID) [PMID 21832049]; ATAD3A (IntAct) [PMID 22453275]; ATP2A1 (BioGRID) [PMID 33961781]; BCOR (BioGRID) [PMID 26687479]; BRI3BP (IntAct) [PMID 17943721]; C3AR1 (IntAct/BioGRID) [PMID 28514442, 33961781]; CCR1 (IntAct/BioGRID) [PMID 28298427]; CD164L2 (IntAct/BioGRID) [PMID 26186194, 28514442, 33961781]; CPVL (IntAct/BioGRID) [PMID 26186194, 28514442, 33961781]; CRELD1 (BioGRID) [PMID 33961781]; CTLA4 (BioGRID) [PMID 33961781]; DPPA4 (BioGRID) [PMID 26687479]; EIF2B5 (BioGRID) [PMID 33961781]; ENO1 (BioGRID) [PMID 22658674]; EVL (IntAct/BioGRID) [PMID 28514442, 33961781]; FBXO7 (BioGRID) [PMID 27503909]; FTL (BioGRID) [PMID 33961781]; HCK (IntAct/BioGRID) [PMID 25814554]; HDAC10 (IntAct/BioGRID) [PMID 28514442, 33961781]; HNF4A (BIND) [PMID 14988562]; JRKL (IntAct/BioGRID) [PMID 26496610].
LETMD1 interacts with JUN (IntAct) [PMID 25609649]; KCNA2 (BioGRID) [PMID 33961781]; LRRC55 (BioGRID) [PMID 33961781]; MCOLN2 (BioGRID) [PMID 33961781]; MOV10 (BioGRID) [PMID 22658674]; NANOG (BioGRID) [PMID 26687479]; NAP1L2 (BioGRID) [PMID 33961781]; NCBP1 (IntAct/BioGRID) [PMID 26496610]; NRAS (IntAct) [PMID 34591642]; NXF1 (BioGRID) [PMID 22658674]; PBXIP1 (BioGRID) [PMID 33961781]; PCDHGA9 (BioGRID) [PMID 33961781]; PCGF1 (BioGRID) [PMID 26687479]; PEX19 (IntAct/BioGRID) [PMID 26186194, 28514442, 33961781]; PIPSL (BioGRID) [PMID 33961781]; POMK (IntAct/BioGRID) [PMID 26186194, 28514442, 32707033, 33961781]; POU5F1 (BioGRID) [PMID 26687479]; RAB5B (IntAct/BioGRID) [PMID 26496610]; RAB5C (IntAct/BioGRID) [PMID 26496610]; REEP5 (IntAct) [PMID 16762630]; RHBDD2 (IntAct/BioGRID) [PMID 32296183]; RTN3 (BioGRID) [PMID 33961781]; RTN4IP1 (IntAct/BioGRID) [PMID 26186194, 28514442, 33961781]; SAAL1 (BioGRID) [PMID 33961781]; SH2D1A (IntAct/BioGRID) [PMID 25814554].
LETMD1 interacts with SLC39A12 (IntAct/BioGRID) [PMID 28514442, 33961781]; SLC39A4 (IntAct/BioGRID) [PMID 26186194, 28514442, 33961781]; TM4SF5 (BioGRID) [PMID 33961781]; TMEM167B (IntAct/BioGRID) [PMID 32296183]; TMEM169 (BioGRID) [PMID 33961781]; TNFSF18 (BioGRID) [PMID 33961781]; TSPAN15 (BioGRID) [PMID 33961781]; TSPAN8 (BioGRID) [PMID 33961781]; TTYH1 (BioGRID) [PMID 33961781]; UPK1A (IntAct/BioGRID) [PMID 28514442]; YPEL5 (IntAct/BioGRID) [PMID 26496610].